Set: temporal pole, right, superior aspect
Species: Homo sapiens
Database: Harmonizome dataset Allen Brain Atlas Adult Human Brain Tissue Gene Expression Profiles
Set type: tissue
Association: gene-tissue associations by differential expression of gene across tissues
Measurement: gene expression by microarray

High expression (973):
ENO1, PGPEP1L, SEMA4A, IL34, ARL10, POC1A, TCAP, PROKR2, MTCH1, RIC8A, CORO1A, EIF4G1, STK25, EDARADD, C22orf39, ARHGEF28, TSR2, GNB2, PSMG3-AS1, MAPK3, COA8, TMEM205, TPX2, PGA3, AMDHD2,
DBNL, BFSP1, EOLA1, PPM1G, CTU2, ISY1, MEIOB, BEX2, C9orf78, CYP1A1, CLBA1, DNAL4, SLC29A4P1, TMEM59L, WNT10B, FOXRED2, GOSR2, STARD3, STIM1, METTL6, TAF7L, EIPR1, PTPRF, JAG2, FBLN2,
EXD1, AGBL1, GET4, GID4, DDOST, ADSL, GSS, EXD3, GPT2, CDK5RAP1, BRK1, MDH2, ADSS2, PPP1R13B, HECTD3, PWP2, ARL16, DDRGK1, PSMA5, PSMB5, SLC29A4, FETUB, MVD, LOC131055, ATP6AP1,
TMEM8B, CHID1, ETF1, LOC728739, NDUFS6, CRCP, SPPL3, NBAS, FLJ40288, BYSL, C3orf52, TMEM132A, TWIST2, B4GALT2, DNAJC30, DOC2A, TMEM94, ARMC10P1, DDX51, ABCA3, FGF22, TMEM53, BLTP2, SLBP, STOML1,
EXOC3-AS1, SRR, FADS3, HPS6, PSMC6, PRKAG1, TMEM203, THRA, MAPKAPK5-AS1, CHTF8, PIH1D1, CHPF2, METTL2B, SLC35B1, CD244, DHX58, NIT1, PIGV, HSF2BP, DCAF7, C1QTNF9B, RAPGEF1, LSM4, NOD1, STK16,
GLP2R, XRCC6, TMEM121, LOC644172, THAP4, GBF1, PTPRA, PMS2P9, GOLGB1, ARL14EP, NUMBL, CCDC86, RSPH9, TBCD, ACOT4, TMEM9, SEMA4F, RBBP7, TRIT1, CLTB, DNAJA1, GRB2, ZMYND19, SLC25A48, FBXO6,
LYPD8, CXADR, ADGRB3, TUFM, NUDT18, DNAJB2, UMPS, PRKCD, TMEM207, ATP6V0D1, PID1, TMEM52, RTL10, PRODH, MED16, HTR1A, RGP1, NAA10, RAB35, PYDC2, BTBD10, PNCK, HGD, HTRA2, OR6C2,
AP2M1, DDB1, RPA2, ARF1, MAP2K1, TMEM130, USP7, POLR3GL, CMSS1, GBA1, NIPSNAP1, LOC148413, CPNE6, SIRT3, ACTG1, GET3, FAM32A, NUDT2, LYZL4, PSAP, MANBAL, TRIM27, ACOT2, STK32C, COP1,
GALNT11, AP3B2, UCMA, PET100, HTR3B, LYRM9, TPM3, AQP4-AS1, ADCK1, FBXO44, OCM2, PLD3, TTYH1, NUBPL, TMEM161A, OR8U9, SH3GLB2, SF3B2, MGP, CES4A, HSD11B1L, VDAC1, BIN3, EBNA1BP2, ATP6V1B1,
NHLRC1, POP4, PMM1, TTTY4B, MCRIP1, DCTN1, NPTXR, DLK2, ENTPD6, OTUB2, LOC649330, RGS12, TUSC1, IDH2, RPL39L, SBF1, MRPS23, UFC1, PNMA8B, ITM2C, MED27, RHCE, LMAN2, DNPEP, SNRPGP15,
DACT3, CALHM2, DUSP13B, C12orf43, CYB5D2, TARS2, TBC1D14, PRPF40B, ATP9B, PSMA6, PITPNM2, OAF, CCDC32, FXYD6, SNHG20, WDR54, IL1B, SRRD, SLC16A2, RSPH10B, SERTM1, PDHB, AP2S1, C2orf80, DSN1,
ADM5, SRM, ATP6V0C, AP1M1, GBA1LP, SSTR1, NUDT16L1, PTPRN, BABAM2, FZR1, POTEM, MAPT, NCAM1-AS1, LOC100288570, SNX17, CERS4, MAGED1, PDAP1, RILPL2, PIN1P1, TKFC, TMEM42, RASAL1, NLRC4, DGKA,
RUVBL2, SLC25A11, ERG28, DNAJC2, MBOAT7, LINC02880, NDUFAF1, STMN1, WDR13, PPIAL4A, UBA1, TMEM39B, HSPA8, SPAG7, CEP15, CAND2, CFAP157, CENPW, RAB34, WNT7B, DGUOK, LYPLA2P1, CAPSL, UBE3A, SAMM50,
PTHLH, TRAPPC6A, ADGRG1, NLRP3, SNAPC5, LOC644563, UBE2S, NTRK3, BRMS1L, ENSA, PNPLA6, CEBPA-DT, GMPPB, CRMP1, CDC123, OTUB1, LCMT1, CDKN2D, MYLIP, FARP1, DCTN3, COMMD9, CDK7, DGAT2, GNPDA1,
GTPBP4, CFAP20, AIMP2, VIL1, SLC25A14, DMAP1, MAPK12, GNG3, PPM1M, MPO, BRD4, KLK5, ENDOV, PPCS, SLA, GPR61, RTL8A, CEP72, OR6N2, SLC25A18, ACKR3, TCEAL2, NDUFC2, PEF1, PFKL,
MRPL28, RAD23A, GYPB, CLU, PSMB3, CCDC24, PNMT, NDST2, MTCP1, KLC1, ADCK2, PIP4P1, CYP2D6, TRIML2, ZNF839, DCTPP1, CYB5R5, NXNL2, SELENBP1, LOC100287590, CYB561D2, MTX1, NOL4, MAP7D1, EMC8,
TUBBP6, SPINK9, HBE1, ENDOU, NADK, BRF2, GABARAPL1, P2RX5, GRINA, TSPOAP1, SARS1, SKIC2, FHIP1B, SRP68, SPMIP8, ZNF449, TNNT1, MEGF8, RASL10A, YPEL1, TRIP13, PGAP3, IFT25, LOC100129291, ZDHHC16,
MPHOSPH6, CACNA1F, PPIAP31, C2orf69, TIMM17B, AMPH, KLHDC8B, CDK10, SEC63, PUF60, THBS3, ADAMTS3, SGSM3, NCOR1P1, BCKDK, GPN2, TMEM18, PDCD2L, ASB3, IVD, NSDHL, M1AP, TOR1A, COPS4, PRR7,
PXMP4, CLPTM1, CLDN10, ASCL2, FLAD1, GPI, TAGLN3, C1orf216, RTN4, MAGEH1, IFT27, SPTBN2, ASH2L, RER1, BCAN, CACNB3, BTBD2, AP3D1, MED8, PMVK, NECAB2, C2CD2L, PSMC1P9, FHL3, AAMP,
ZSCAN18, CT55, ALG1L1P, ERI3, POLE4, PBX4, TTLL1, ADCY6, NOL4L, NHP2, SMIM29, ATP13A1, THPO, ACTR10, LOC728327, SNAP47, UROD, NLE1, B3GNT1, HRAS, FOXB2, NAA11, TRAP1, DECR2, TFIP11,
GSDME, IGSF8, SORBS2, AGAP3, EFTUD2, RRAGA, MAP1LC3A, COA3, CYP4F35P, GARIN1A, CAPNS1, DCAF11, MED24, UBE2Q1, ACAT1, SGSM2, PSMB6, STYK1, ACAD9, TMED6, CCND3, ARHGAP35, GPM6A, LOC375196, UBE2D2,
GPAA1, SEC14L2, SERINC3, SELENOW, LPA, TIPE1, TMED1, C1R, LRSAM1, PTGER3, RNF32-DT, CENPF, EMID1, PSMD7, PAMR1, DYNC1I1, ERICH6, MIF4GD, KIF21B, DOK2, TMEM132D, TYW1, LOC284825, CRYM, GPR6,
KIF22, RPL7L1, PSMC3, NTNG2, MIF, CDH8, SCARA5, CHST1, SAPCD2, PRDM12, RMND5B, JMJD4, MEIS3, TRO, ZFYVE21, LRRC37A17P, LOC344967, ANKRD16, PRRG3, PRPS1, NAT14, LOC284072, CHMP2A, MRTFA, DDX25,
COQ6, CRSP8P, CCL4, ECHS1, ERLEC1P1, TUBB2A, FOXM1, MPP2, PSMD8, CCNB2, GRK6, PCDH19, DUSP26, CTH, PIN1, GTF3C6, MRPL24, HINT1, DET1, ST6GALNAC6, RAC1, VTI1B, VPS26B, COG1, MMAB,
RTN1, NPTX2, NDUFS2, ORC6, DDX42, RIPOR2, DBN1, LOC100132304, SLC22A1, FBXO38, LRRC27, KAT14, DTNBP1, FBXW9, PSMD3, SLC35H1, CDK5, OSR1, NUDT9, SULT1A1, ADPRS, MPDZ, GCDH, DOK5, LAGE3,
GTF3C1, NOP10, TSR3, C16orf95, SPATA33, NSFL1C, PIGQ, CNIH2, C1orf159, LRRC73, GPR137, TMEM131, TSPAN17, FAM110C, DGCR6, YARS2, PPP5C, GRIK5, GTF2H4, ZNF512B, ETFA, RUNDC3A, CSTPP1, PNMA6A, SNAI3-AS1,
PDXP, DIO2, PRNP, SIRPA, MAP4K1, DTNB, SNUPN, SP8, EPHA10, FDXACB1, KCTD4, NUDC, DDX54, DLL3, AP1B1, MSANTD1, OAZ2, CHCHD2, DPH2, EHBP1L1, PACS1, LOC729313, PGK2, QTGAL, PPM1K,
CHCHD6, KIF3A, DRAXIN, SKAP2, AHRR, LOC100287728, TRPC4AP, NPLOC4, FREM2, SNCA, PLPPR2, TMED9, ATOH7, B9D1, OR1E2, TMEM244, OGG1, DZIP1, UBE2J2, DRC5, SMAP2, CYP4X1, RANGAP1, DRG2, TMSB4X,
ADGRV1, PGAM1P8, FFAR2, HDAC11, C2CD4C, TECPR1, KLHL23, PCMT1, EFNA3, IAH1, DVL1, ROBO2, NPPA, TCEAL4, ARL9, PRR20A, P2RY11, DOLK, ACOT8, SEPTIN3, TAF9, POTEKP, ATP6V1H, EFCAB5, SFXN5,
PTPN5, TIMM17A, BCR, STMN3, FKBP1B, BOD1L2, PSMD2, SYP, TWIST1, PPP1CA, PRR19, TNFRSF11A, OR10H1, ANGPTL6, ABCF1, LRRC57, MYO16, DUSP5P1, KIFC3, FAHD2A, TVP23A, GRP, MCM4, SERHL, DPAGT1,
CYBC1, CLXN, ATG101, ELAC2, YKT6, DPM2, LOC729859, RGS14, MRPL18, FEZ2, TOR3A, DGCR6L, PHB1, ICE1, METTL23, ALDH1L1, TRAPPC2L, SYT17, SH2D3C, LCN15, AP1S1, MESP1, EXOSC5, PRELID1P1, SPINT2,
ADAMTS14, ALPL, GDE1, CCDC106, COMMD7, C6orf89, MAGEF1, ZNF497, ABCC11, PUS1, PDE4C, ALDOA, TAMM41, PFN3, DDN, LOC389895, MRPS18B, SPAM1, MRFAP1, TMSB10, FN3KRP, KCNG1, STMN4, CGREF1, PPP1R26,
VKORC1L1, TCTA, FAM171A2, MPV17, DALRD3, EIF4A1P4, CUL2, LDOC1, RHEBL1, ACAA1, R3HCC1, SSRP1, CDK20, MPRIP, CYP46A1, SFTA1P, EXT2, CHLSN, TMEM198B, PRRC2A, YAF2, PCDH20, PSMD4, GYPE, SEC13,
TCF25, PMM2, CSPG4P2Y, ARPC3, DNAH5, DENR, NTSR1, AGPAT2, B3GNT2, ARPC4, ATP2B4, PLB1, PAAF1, CYP2C18, WIPI2, YIPF3, KNCN, SHBG, RTL6, CDC6, SLC60A1, SLC68A1, DYDC2, RNF24, MTPN,
LANCL2, DUSP14, PINK1, PLIN2, MED29, KANSL3, LY6E, WDR74, ARFIP2, XKRX, SBF1P1, ATP5MC2, FSCN1, LRRC56, GRM3, NDUFV1, PGS1, RMI2, WDR24, EMC3, C1QL2, HSD17B6, PALM, ATP5MC1, CDH4,
SLIT1, SLC75A1, GOLM1, RXRA, ZER1, ZMAT2, GABRA2, TXN, NCBP2AS2, FARSA, ANXA8, H4C12, EARS2, TNP2, GPRIN1, PHPT1, TLCD1, ULK4, LOC389332, LOC100131482, PRRC2B, UBE2Z, MIR9-2HG, WDR77, TG,
SIN3B, AHSA1, PRKCG, PIGO, DRC1, ADGRB1, RETSAT, PLPPR3, ABI1, LOC344593, TBC1D26, CBY1, RNF167, FAM131A, LINC01140, SLITRK2, F12, LMF1, INPPL1, KRTAP21-2, HABP2, EFCAB6, TOMM6, AKAP14, DUSP28,
NABP2, STOML2, PSMA7, FAIM2, GPATCH3, PMPCA, PSRC1, BABAM1, CYP2D7, TMEM132B, SLC9A8, PITPNM3, SNHG11, SYT5, UBR4, ACSM3, DHDH, ARMCX5, STEAP1, CLDN4, PDE2A, CFAP410, TEKT2, KIF1A, ARF5,
BAP1, SLC23A2, HMGB3P27, DIO3, VPS33B, ZNF622, CMAS, MAP6, DNM1, CCIN, SPATS1, PTGR1, ADISSP, UBXN6, ART3, SIRPG, RETREG3, BAD, KIF7, SEC23B, LY86-AS1, FAM24A, WBP11

Low expression (615):
FZD6, ZNF740, KANSL1L, NTF4, KDM2A, USP45, GIN1, HRC, RCC1, LINC00997, SRSF1, NAALADL2, DDX3X, DCANP1, RCC2, RAG1, OR2T6, SERPINB9, PARD6G, UPF2, SUPT20H, HOXC5, VWA8, ZBTB1, LYSET,
CREBRF, BIRC7, ZNF443, COX4I2, FLJ33534, C1orf210, SLAIN2, LINC00552, ARK2N, RFX5, CLEC2B, ZNF558, ZMYM4, ZNF44, AVP, C10orf62, WWP1, SOST, OSR2, SNHG14, ZNF442, CRTAM, CASQ2, SPRR1B, GDPD4,
MTFR1, CA3, EHF, ZNF295-AS1, PADI6, LINC02875, CHD2, ZP2, OR8H3, LCA5, FAM157A, CYSLTR1, PIK3CB, HNF1B, H2AC17, LOC284412, TLR6, HNRNPL, CNOT1, HMGB4, LPIN3, UCP3, RBMS2, MAP2K7, TACSTD2,
UVSSA, C20orf204, MARCHF7, EPM2A, NKX2-8, ZBTB25, LINC01249, LOC645752, CMYA5, DHX57, ASTL, ZFP3, RPRD2, CAAP1, TSLIG2, HSPC081, ZNF561, ZKSCAN8, FCGR2B, MRPL42, CYB5R4, C9orf43, NFIL3, CLEC12A, LINC00339,
ABHD5, LENG9, C20orf141, SNX12, SIKE1, LOC100128843, FYB2, NUDT12, TNRC6A, RP1L1, ZNF571, TMEM37, FLJ37201, JRKL, IL15RA, NBPF7P, TES, MIMS2, GPBP1L1, NMD3, CNNM2, FAN1, JCHAIN, CSDC2, IREB2,
PCDHGB7, OR1F1, COLEC12, CCDC141, DENND6A, GUSBP1, NF1, MSL2, SPAG1, SHLD2, NUCKS1, LINC01002, RBL2, COTL1, DDX39B, PPP6R3, TLNRD1, RNPC3, MOB1A, STC2, ZNF525, TAS2R46, TFPI2, LOC401131, FBXO30,
SCAND2P, FLJ45079, ZNF800, ZBTB46, GDAP2, PCMTD1, LARP4, ZNF224, PYROXD1, TOMM20L, TPRKB, BCL10, VPS54, MKI67, LOC646513, EYA3, POLA1, POGLUT3, PCDHGA4, TANK, RELL1, KCNK17, PHF12, THAP10, ABCC1,
UMAD1, BRAF, PLEKHA8P1, SOX7, LSMEM2, NME8, ATP6V0A2, AFDN, PPP1R3B, ERO1B, SLC20A2, SLC22A7, ATXN3, RAVER1, PMCH, HOXB-AS3, GIPR, TNF, RAB42, C8orf82, ZNF555, ZBTB37, QSER1, SETMAR, ECM2,
PLXNB3, KLF14, STPG2, RNF19B, NAT1, RPP38-DT, PAXBP1, ZNF146, GOLPH3, TDRD3, TRIM13, GBP6, SPINK6, ZNF182, AGO1, LBX2, MAGEA6, AP4E1, TRPC3, ZBTB42, GORAB, PPIP5K2, TM6SF2, SUZ12, C11orf52,
ALOX15, RPE, CLIP4, HEATR1, GFRA3, LINC01278, PCDHGA3, CBX5, PAQR5, BACH1, UBE4B, WAPL, MIER3, ZNF221, NBPF22P, ANTXR1, ZNF253, LEKR1, KIAA0087, KLHL15, ZNF615, HOXA2, OR4N3P, UBE2E1, UBXN2A,
MB, SCGB1A1, P2RY8, NET1, DNAI2, ARMH3, KDM5A, NKX2-1, CEP350, URI1, STAT5B, SYCP3, TLX3, CCNG1, UNC13D, VTN, KNG1, MRPL50, PATE3, PTF1A, C9orf85, JAK1, FLT1, IDO1, SIRPD,
TBCEL, MID2, OR6N1, UGT3A1, MBD2, TFPI, ARHGAP27, MEIS3P1, TOP1P1, HAS3, CFAP53, PIGC, C9orf72, LPO, TXLNA, ITGB1, WASHC2C, TMEM213, PPP4R3A, OMD, LINGO4, VSTM5, POLE2, DISP1, ZFHX2,
TFDP1, PTPN20, MIR3667HG, HMGXB3, RTL9, ZNF616, LOC256374, CIRBP-AS1, PRM2, ZNF230, LPAR3, DCDC1, ADAM10, SIK1, LRPPRC, SERTAD4, RFX7, LATS2, LIN7C, CRACR2A, NOC3L, PCDHGB6, RSPH4A, FAR1, TNFRSF19,
HRH4, OTULIN, ARSI, DYM, TFDP3, ACVR1, ANGPT2, APOA4, ZNF707, ZNF41, ZNF404, COL6A2, ACADSB, ZNF394, HAGLR, GPX8, SLC46A3, PLEKHG7, CCDC126, STK26, ELK4, IL6ST, GTF3C4, TTBK2, CYP4B1,
DMXL1, APIP, PLA2G4D, PAFAH1B2, FRS2, ZNF20, SENP8, DIS3, CALCB, TRMT61B, KRTAP9-8, MANEA, CHD9, CAPN7, GALC, ZNF580, TEX13B, XPNPEP2, USP33, FAM25C, WDR20, ERI2, UBR5, CD46, PLA2G10,
CEP120, CCNT1, PTPN22, CHI3L2, SIM2, GNLY, ZNF543, SPRR4, LOC100132240, NEXN, ONECUT2, ZNF468, GGPS1, HNRNPA1P35, FGF4, OR7G1, TCHP, ZSCAN23, TRPM7, ECD, ZNF672, ZNF823, GRXCR2, TCAIM, ZBTB39,
EPB41, VASP, TULP2, AS3MT, FHIP1A, EPHA1, KCNRG, AGBL2, LEPROTL1, CAMKMT, ARHGAP11A, DUOXA1, NTMT2, G0S2, SLC35A5, UBA3, OCLN, CCDC66, STMP1, BHLHA15, SLC2A3P1, NFATC2, CECR2, RNF180, NOP14-AS1,
STYX, UTP20, GYG1, PDPR, C18orf54, RAB2B, SNAPC3, PCK1, CASS4, SHQ1, HCG4, ZNF790, PMS2P5, PAIP1, ZNF354C, SCT, TMEM51, GPX5, MECP2, ACTBL2, NUDT19, PDCD1, ATAD1, LMNB2, OR2T5,
BARX2, KCNQ4, GFM1, HLCS, KRTAP5-8, MCU, LRRFIP2, ZNF766, HSPA4L, H3C4, PIWIL2, TTC39B, ACSL5, ODAPH, LOC100128816, JHY, CDK5RAP2, ZNF33A, MIXL1, ZNF600, FAM186B, LITATS1, LINC02897, MAFIP, HERPUD1,
SINHCAF, ZNF510, TEKTL1, IDE, UCN3, PWAR5, CASZ1, LMAN1, SAAL1, TFDP2, UBE4A, HEXA-AS1, BHLHE41, CCDC40, PCDHB3, ZNF383, EIF5AL1, EEF1B2, ZFX, BMF, ZNF100, CMKLR2, ZNF708, KLF12, RTL1,
IQUB, ARHGAP27P1, KLF3, SLC22A11, GPATCH2L, ZC3H12C, SGPL1, IRF2, GTF2I, SRD5A2, CEP135, BAGE4, DUSP4, SASS6, GOLGA8O, SLC30A6, ZC3H10, POLR2M, SMG1P5, VAX2, ZNF654, LOC401913, TTTY3B, SMOC2, MTG1,
RNF138, G3BP1, ASPN, RASSF8, ABCB7, SOX14, SNX16, SPG11, ZCCHC3, EXOSC3, ETFBKMT, RBBP9, ZNRF2, TUT7, BEND6, FMO1, SHROOM1, DYNLT2, DDX18, LENG8, ZNF619, CST7, MACF1, ALDOB, NAA16,
OR1I1, C2orf66, FOXN1, ALX3, PSG11, LINC00467, STRA13, GOLGA4, SPANXN5, LOC100132249, OR5V1, DNAI3, TET3, ZNF621, ARIH1, FBXL4, OR14A16, DYTN, GPX2, FAM234A, DHFR2, PGGT1B, IPO7, CAVIN1, ZNF181,
ZNF630, BMS1P1, KRT78, ZNF92, CNTLN, SMCP, NCK1, BBS9, PPTC7, NAA15, TRIM29, VPS13C, ARNT, DKFZP434A062, SREK1, MFSD8, CCDC121, LINC01120, ICAM4, CSF1, LRRC17, NT5C2, ZNF197, PGLYRP2, LOC100131471,
VIRMA, XPO4, DCAF8L1, RNLS, LOXHD1, BMP10, SCP2, BTBD7, ZNF14, SETX, ZBTB49, LOC644450, CTSZ, ZNF227, DHX40
